cove dawn
Homo sapiens, Enrichr library Enrichr Users Contributed Lists 2020

Set type: gene lists contributed by users
Resource: https://maayanlab.cloud/Enrichr

Genes (748):
ABCB5, ABCG2, ABHD11, ACADSB, ACE, ACER3, ACVR1, ADAMTS19, ADAMTS3, ADAMTSL1, ADAR, ADARB1, ADNP2, ADPRHL1, AFG2A, AGPS, AHCYL1, AHNAK2, AIMP1, AKR1C1, AKR1C2, AKR1C3, AKR1C4, ALDH8A1, ALG11,
ALG6, ALOX12B, ALPK1, ANKMY1, ANKMY2, ANKRD45, AP1S3, AP3B1, APAF1, APOC2, AQP9, ARHGEF6, ARID4B, ARRB1, ASAH1, ASIC2, ASPSCR1, ASRGL1, ATAD2B, ATF2, ATG4B, ATL2, ATP10B, ATP6V1D, ATP8A1,
ATP8B3, ATXN2L, ATXN3, ATXN7L1, AUH, AXDND1, B3GNT6, BBX, BCL2L2, BCL7B, BDP1, BEST3, BHLHA15, BIN1, BIN2, BMP7, BMPR1B, BPIFB4, BRMS1, BTG4, BZW2, C1D, C2CD5, CA10, CA5A,
CABP1, CACNB2, CACNB4, CACNG4, CALCOCO2, CALM2, CASD1, CASP7, CASP9, CBR4, CCBE1, CCDC152, CCHCR1, CCT6A, CD247, CD3G, CD44, CD53, CDC6, CDC7, CDCA8, CDH10, CDH13, CDK19, CDKAL1,
CDKN3, CDS1, CENPI, CEP112, CFAP263, CFI, CHAC1, CHD9, CHRNB1, CKB, CLASP2, CLEC18A, CLEC18B, CLEC18C, CLEC1A, CLTC, CMTM8, CNBD1, CNIH1, CNOT10, CNOT6, CNST, CNTNAP5, COL12A1, COL17A1,
COMMD2, COPS2, COPS4, COQ2, COQ3, CORIN, CORO2B, COX15, COX17, CPA4, CPNE7, CRADD, CREB3L2, CRELD2, CRKL, CSNK2B, CTBS, CTR9, CUBN, CUL5, CWC27, CXADR, CYP46A1, DAG1, DAPP1,
DBT, DCAF17, DCAKD, DCBLD2, DCK, DDX10, DDX25, DDX27, DDX39B, DDX43, DECR2, DENND1A, DERL2, DGCR2, DHCR24, DHFR, DHFR2, DHRS4, DHRS4L1, DHRS4L2, DNAJB13, DNAJB7, DNAL1, DNM1L, DRC2,
DVL1, DVL1P1, DYNC1I1, DYNC1LI1, DZIP3, EDEM2, EEFSEC, EFHC1, EGFL8, EHHADH, ELL2, EML6, ENPP1, ENTHD1, EPB41L1, ERMP1, ESRP1, EXOC1, EXOSC2, EYA4, EZH2, FAM149A, FAM219A, FASTKD1, FBP2,
FBXL20, FBXO2, FBXO9, FCF1, FCHSD2, FEZ2, FGD6, FGF9, FGFR2, FGGY, FHIT, FLT3, FMO1, FMR1, FNBP4, FOS, FOXN1, FRG1, FRMD3, FRMD4A, FSIP1, FUBP1, FUBP3, FUOM, FXN,
FYN, G3BP1, GABBR1, GABPB2, GABRA4, GALK2, GALNT1, GALNT10, GALT, GATA5, GBP5, GEMIN2, GFRA1, GFRAL, GGCT, GLB1, GLT1D1, GMNC, GNL2, GON4L, GOT2, GPATCH8, GPR152, GPR19, GRB10,
GRHL3, GRIN3B, GRM1, GSC2, GSDMA, GULP1, GZMK, HACE1, HARS2, HAUS1, HAUS6, HCN2, HDAC10, HDAC9, HEXB, HIBCH, HIPK4, HK1, HLCS, HMGB3, HNMT, HORMAD1, HP1BP3, HPN, HPSE2,
HS3ST5, HSDL2, HSF2, HSPA2, HSPBP1, IDO2, IFFO1, IFNGR2, IFT38, IGF1, IGFALS, IKBIP, IL16, IL17RD, IL1RAP, IL1RAPL2, IL4R, IL7, IMPA2, IMPG1, INPP4B, INSR, INTS4, INTS8, IPO5,
IQCH, IRF8, ITGB3BP, ITPK1, ITPR1, ITPRIPL2, JAK2, JPH2, KCNK1, KCNK15, KCNQ5, KIAA0753, KIF14, KIF5C, KIF7, KLF10, KLHL29, KLK1, KLK8, KRABD5, KRR1, KRT6A, KRT6B, KRT6C, KRT9,
LAMP3, LARP4, LGI4, LHX9, LILRA1, LILRA2, LILRA3, LILRA4, LILRA6, LILRB1, LILRB2, LILRB5, LIME1, LIN9, LLGL2, LLPH, LPP, LRRC20, LRRC36, LRRK1, LSAMP, LSS, LTA, LURAP1L, LZTS1,
MADD, MAGI1, MAGI3, MAK16, MANEA, MAP3K7, MAP7D1, MAPK10, MAPKBP1, MARCO, MCRS1, MDK, ME3, MECP2, MET, METTL17, MICA, MICB, MIER1, MIMS1, MKLN1, MKNK1, MMEL1, MORC1, MPP1,
MRAS, MRPS34, MSR1, MSRB3, MT4, MTIF2, MTMR1, MTMR6, MTUS2, MXD1, MYH15, MYO1G, MYO1H, N4BP2L1, N4BP2L2, NAAA, NCAPD2, NCOR2, NDE1, NDUFA5, NDUFA9, NDUFAF2, NDUFAF6, NDUFB1, NDUFV2,
NECAP2, NEIL1, NEK7, NEMF, NFATC1, NKD2, NKX6-1, NMUR1, NOS1, NOXRED1, NPAS1, NPFFR1, NRGN, NSD1, NSUN2, NT5C3B, NT5DC1, NTSR1, NUCLEOLIN, NUDT13, NUDT5, NUGGC, NUP107, NUP88, NUS1,
OARD1, OAZ3, OLA1, ONECUT3, OR10A6, P2RX3, P2RX6, P4HA3, PABPN1, PACSIN1, PALB2, PARD3, PARPBP, PASD1, PAXBP1, PCIF1, PCP4L1, PDE4A, PDE6C, PDE8B, PDE9A, PDZRN4, PELI2, PGBD1, PGBD2,
PGM2L1, PICALM, PID1, PIF1, PIK3R3, PIP, PIWIL2, PKN1, PLA2G4A, PLA2R1, PLCG2, PLCXD3, PLEK2, PLEKHA5, PLEKHA6, PLG, PNLDC1, PODXL, POLI, POSTN, PPA1, PPFIA2, PPIC, PPIL1, PPP1R12B,
PPP1R36, PPP4R4, PPT1, PPWD1, PRADC1, PRDM10, PRDX1, PREPL, PRKAB2, PRKAG1, PRKCE, PRKX, PRKY, PRMT3, PRR14, PRR16, PRUNE2, PSMA1, PTF1A, PTGES2, PTH2R, PTPRB, PTPRN2, PYROXD1, QSOX1,
RAB19, RAB5C, RAD50, RAI14, RALGDS, RANBP10, RAPGEFL1, RARRES1, RASAL3, RASGEF1C, RASSF2, RB1CC1, RBAK, RBBP4, RBBP7, RBFOX1, RBFOX2, RBKS, RBM34, RBMS1, RBMX, RBPJ, RCHY1, RCOR1, RCOR3,
RDH11, RDH13, RECQL, RFC3, RFT1, RFX6, RGS11, RGS20, RGS21, RHBDD1, RHBDL1, RHBG, RHCG, RIMS2, RNF10, RNF34, ROCK2, RPA1, RPE, RPEL1, RPL15, RPLP2, RPP30, RPS6KB2, RRM2B,
RSF1, RSPH10B, RSPH10B2, RSRC1, RUSC2, RXFP1, SACK1F, SAMD13, SAP30, SBSPON, SCARA5, SCG3, SCIMP, SCOC, SDC4, SDCBP2, SDF4, SEC23A, SEC63, SEMA4A, SEPHS1, SERGEF, SERPINB7, SERTAD4, SEZ6L2,
SFRP1, SGIP1, SGK1, SH2D1A, SHF, SIGIRR, SKIL, SKOR1, SLC11A2, SLC15A3, SLC19A3, SLC25A47, SLC26A3, SLC26A6, SLC2A9, SLC30A6, SLC38A9, SLC39A6, SLC3A2, SLC44A5, SLC48A1, SLC6A6, SLC9A2, SLC9B1, SLFN14,
SMAD3, SMC3, SMC6, SMCO4, SMLR1, SMS, SNAI2, SNRNP27, SNRPC, SNX16, SNX30, SNX4, SORT1, SOS2, SOX6, SPAG1, SPAG4, SPATS1, SPATS2L, SPEF2, SPIDR, SPINK7, SPOPL, SREK1IP1, SRP9,
SSBP3, SSMEM1, ST8SIA6, STAMBPL1, STAT6, STK10, STK4, STON1, STON1-GTF2A1L, STRA8, SULT1C2, SWI5, SYNGR1, SYNPO2, SYNPR, SYPL1, SYT9, TACC1, TAF1C, TAP2, TBC1D9, TCP1, TCTN1, TEN1, TEX9,
TFAP2A, TFG, TLL2, TLR4, TMEM132D, TMEM18, TMEM184A, TMEM242, TMEM38B, TMEM63A, TMEM91, TMEM98, TMEM9B, TMPPE, TOMM22, TOP3A, TOR1AIP1, TOX, TPO, TPSAB1, TPSB2, TRAPPC2, TRAPPC4, TRAPPC8, TRAPPC9,
TRIM24, TRIM3, TRIM59, TRIM6, TRMT11, TRPS1, TRPV4, TSEN15, TSEN34, TSG101, TSGA10, TSLIG1, TUBE1, TUBGCP2, TUFT1, TXK, TXNDC16, TXNDC2, TYRP1, TYW1, TYW1B, UAP1, UBE2F, UBE2U, UBE2Z,
UBE3A, UBE3C, UBL7, UEVLD, UGT2A1, UHMK1, UNC13B, USP2, USP24, USP40, USP47, USP9X, UTP18, VDR, VGLL4, VKORC1, VPS35, VPS53, VPS8, VSIG2, VWDE, WARS2, WASL, WDFY1, WDR36,
WDR4, WDR46, WDR75, WDSUB1, WWOX, WWP1, XK, XPNPEP1, XRCC5, YY1, YY1AP1, ZBTB33, ZC3H15, ZC3H8, ZFP36L1, ZFP90, ZNF579, ZNF652, ZNF804B, ZNRF2, ZPLD1, ZRANB1, ZZZ3
